Organism: Homo sapiens
Source: Enrichr library Rummagene transcription factors
Set type: gene sets mined from supplementary tables of open-access papers
Resource: https://rummagene.com/

Genes (158):
MMP9, CEACAM7, FOXN4, PSG3, SPTBN4, RASSF6, PSG9, MLXIPL, CEACAM1, PRKG2, CNTNAP3, SLC22A15, SCN4A, NIBAN1, TRIM34, PALM2AKAP2, RNASE4, SLC25A21, PLAG1, ARHGEF6, SP110, HOXA3, RASEF, NGFR, NPL,
DPPA2, TLL2, PRPH, PSG8, B3GNT5, ANGPTL3, IFIT2, BDKRB2, GBP3, PCSK1, CDH3, TNFRSF14, ADORA1, PRKG1, PSG1, APBA2, GPR63, ABCA1, MAOA, CEACAM5, SORCS1, PSG6, PAQR8, ABCG1, SSTR5,
SMC1B, GPR19, B4GALNT2, CLMN, DNAAF3, MYO6, SCIN, RADX, CREB3L3, GPNMB, GBP1, HCAR2, NR1D1, MAL2, PARP14, PSG4, CA13, IFITM3, SLCO5A1, GBP2, IFITM1, ACSM3, GCNT1, AK7, KRT15,
HCAR3, TMOD2, PKD1L2, CNTNAP3B, HLA-DOB, YBX2, BRCA1, TRIM2, SPOCK1, KRT20, SLFN5, NCALD, TUBB4A, LETM2, CPVL, DISC1, CDH13, PTPRH, GPR162, ALOXE3, TTLL6, CCL26, OASL, FAM167B, KIAA1549L,
PYHIN1, SHOX2, FBXO16, GRAMD1C, AGT, SIGLEC6, XKRX, CD33, KCNJ10, PLA1A, SYTL5, NR5A2, PCLO, SLC52A3, CEACAM6, KLHL24, KRT12, ANG, AKAP6, CDH12, NEURL1B, RAD9B, PTGER2, ANK2, TMEM61,
CLGN, DMRTA1, BMF, SCN8A, TNNT1, MNDA, ITGA2, C1QTNF2, PROS1, PRKCG, TCHH, TLR3, IGF2, CNTNAP3C, CYP3A5, TMEM86A, SEMA6D, GRB7, EVA1A, IFIH1, PSG7, ZBTB10, PLCE1, XYLT1, NEUROG2,
ATG9B, HOXA2, RAB17, TRPC3, SYTL2, TXNIP, SLAMF8, APOBEC4

Set: PMC8507136-12935 2021 2224 MOESM5 ESM.xlsx-CREB1 Upregulated RRHO list-Unnamed 35 CREB1
Study: PMC8507136
